Acyl-coa dehydrogenases (ACAD)
Drosophila melanogaster, FlyBase gene groups

Identifier: FBgg0000990
Parent terms: subgroup of Ch-ch group oxidoreductases (OXRCHCH)

Members (8):
- Acadvl (Acyl-CoA dehydrogenase very long chain)
- Arc42 (Activator-recruited cofactor subunit 42)
- CG3902 (uncharacterized protein)
- CG4860 (uncharacterized protein)
- CG6638 (uncharacterized protein)
- CG9547 (uncharacterized protein)
- Egm (Enigma)
- Mcad (Medium-chain acyl-CoA dehydrogenase)
